Gene list: Visual field defects
Species: Homo sapiens
Database: Enrichr library DisGeNET
Set type: genes associated with a disease
Resource: https://www.disgenet.org

Genes (26):
TWIST1 COL4A1 IMPG1 NR2F1 ARHGEF18 PRPH2 MMP19 BEST1 CLRN1 USH2A TOPORS ENG MAK IMPG2 COL3A1 TGFBR3 FXN OAT ZIC1 SLC7A14 RHO FGFR3 IBA57 ADA2 TCF12
VCAN
